Organism: Rattus norvegicus
Source: Gene Ontology annotations
Aspect: molecular function
Evidence codes: IBA biological aspect of ancestor; IEA electronic annotation; ISO sequence orthology

Genes annotated directly (2):
- Blvrb (biliverdin reductase B): enables, IEA; ISO
- ENSRNOG00000064875: enables, IBA

GO term: riboflavin reductase (NADPH) activity
Catalysis of the reaction: reduced riboflavin + NADP+ = riboflavin + NADPH + 2 H+.
Identifier: GO:0042602
Synonyms: NADPH-riboflavin oxidoreductase activity
Parent terms: is a riboflavin reductase [NAD(P)H] activity
